Organism: Sus scrofa
Source: Gene Ontology annotations
Aspect: biological process
Evidence codes: IBA biological aspect of ancestor; IEA electronic annotation

Genes annotated directly (1):
- SSC5D (scavenger receptor cysteine rich family member with 5 domains): involved in, IBA; IEA

GO term: detection of bacterial lipoprotein
The series of events in which a bacterial lipoprotein stimulus is received by a cell and converted into a molecular signal. Bacterial lipoproteins are lipoproteins characterized by the presence of conserved sequence motifs called pathogen-associated molecular patterns (PAMPs).
Identifier: GO:0042494
Parent terms: is a detection of molecule of bacterial origin; is a response to bacterial lipoprotein; part of detection of bacterium
